microRNA set: GO0050671 positive regulation of lymphocyte proliferation
Species: Mus musculus
Database: miEAA, miRWalk GO mature

microRNAs (4):
- mmu-let-7e
- mmu-let-7e-5p
- mmu-miR-31-5p
- mmu-miR-425-5p
